# GO0048711 positive regulation of astrocyte differentiation

Organism: Rattus norvegicus
Source: miEAA, miRWalk GO mature

microRNAs (2):
- rno-miR-494-3p
- rno-miR-34a-5p
